Organism: Homo sapiens
Source: miEAA, NPInter mature

microRNAs (11):
- hsa-miR-1197
- hsa-miR-146a-3p
- hsa-miR-146b-5p
- hsa-miR-208a-3p
- hsa-miR-214-5p
- hsa-miR-486-3p
- hsa-miR-495-3p
- hsa-miR-532-3p
- hsa-miR-542-3p
- hsa-miR-5688
- hsa-miR-7153-5p

microRNA set: NONHSAG038395
